Organism: Sus scrofa
Source: Gene Ontology annotations
Aspect: biological process
Evidence codes: IBA biological aspect of ancestor; IEA electronic annotation; ISS sequence or structural similarity

Genes annotated directly (1):
- TGFBR3 (transforming growth factor beta receptor 3): involved in, IEA; ISS PMID:1333192

Genes annotated directly: involved in, IBA; IEA (15):
TMEM100 SMAD5 BMP10 GDF2 GDF6 GDF7 SMAD6 HJV SACK1G BMP2 SMAD9 BMP6 GDF5 BMP7 SMAD4

Genes annotated directly: involved in, IBA (10):
- ACVRL1 (activin A receptor like type 1)
- AMHR2 (anti-Mullerian hormone receptor type 2)
- BMP8A (bone morphogenetic protein 8a)
- GDF3 (growth differentiation factor 3)
- LEFTY2 (left-right determination factor 2)
- LOC100524517
- LOC100620374 (bone morphogenetic protein 8A)
- RGMB (repulsive guidance molecule BMP co-receptor b)
- SCUBE1 (signal peptide, CUB domain and EGF like domain containing 1)
- SCUBE3 (signal peptide, CUB domain and EGF like domain containing 3)

Genes annotated directly: involved in, IEA (14):
- SLC39A5 (solute carrier family 39 member 5)
- CHRD (chordin)
- ACVR2A (activin A receptor type 2A)
- DLX3 (distal-less homeobox 3)
- BMPR1B (bone morphogenetic protein receptor type 1B)
- BMPR2 (bone morphogenetic protein receptor type 2)
- ATF2 (activating transcription factor 2)
- NFIA (nuclear factor I A)
- MAPK3 (mitogen-activated protein kinase 3)
- USP9X (ubiquitin specific peptidase 9 X-linked)
- USP15 (ubiquitin specific peptidase 15)
- HIVEP1 (HIVEP zinc finger 1)
- DLX5 (distal-less homeobox 5)
- HFE (homeostatic iron regulator)

GO term: BMP signaling pathway
The series of molecular signals initiated by the binding of a member of the BMP (bone morphogenetic protein) family to a receptor on the surface of a target cell, and ending with the regulation of a downstream cellular process, e.g. transcription.
Identifier: GO:0030509
Synonyms: BMP signalling pathway; bone morphogenetic protein signaling pathway; bone morphogenetic protein signalling pathway
Parent terms: is a transforming growth factor beta receptor superfamily signaling pathway; part of cellular response to BMP stimulus
